Structure: pharyngeal arch 7
Species: Danio rerio
Database: Alliance of Genome Resources curated wild-type expression
Identifier: ZFA:0001610
Synonyms: branchial arch 5; gill arch 5; visceral arch 7
Parent terms: is a pharyngeal arch 3-7
Child terms with annotated genes: pharyngeal arch 7 skeleton (52)
Aspect: zebrafish anatomy

Genes expressed here (19):
- twist1a (twist family bHLH transcription factor 1a): (Hatching:Long-pec, RNA in situ) PMID:23165295
- gja5a (gap junction protein, alpha 5a): (Larval:Day 4, RNA in situ) PMID:14704230
- nr0b1 (nuclear receptor subfamily 0, group B, member 1): (Hatching:Long-pec, RNA in situ) PMID:19826837; (Hatching:Pec-fin, RNA in situ) PMID:19826837; 1 more
- barx1 (BARX homeobox 1): (Hatching:Long-pec, RNA in situ) PMID:23109401
- fras1 (Fraser extracellular matrix complex subunit 1): (Hatching:Long-pec, RNA in situ) PMID:18816440
- pthlha (parathyroid hormone-like hormone a): (Larval:Day 5, RNA in situ) PMID:23159952
- hoxa5a (homeobox A5a): (Larval:Protruding-mouth, RNA in situ) PMID:21688347
- eve1 (even-skipped-like1): (Larval:Protruding-mouth, RNA in situ) PMID:19826837; (Hatching:Long-pec, RNA in situ) PMID:19826837; 1 more
- tshz2 (teashirt zinc finger homeobox 2): (Pharyngula:Prim-25, RNA in situ) PMID:20108322; (Pharyngula:Prim-5, RNA in situ) PMID:20108322
- cyp26b1 (cytochrome P450 family 26 subfamily B member 1): (Hatching:Long-pec, RNA in situ) PMID:25652838; (Larval:Day 4, RNA in situ) PMID:25652838; 1 more
- hoxa4a (homeobox A4a): (Hatching:Long-pec, RNA in situ) PMID:18627100
- foxd2 (forkhead box D2): (Hatching:Long-pec, RNA in situ) PMID:29777011
- pitx2 (paired-like homeodomain 2): (Hatching:Long-pec, RNA in situ) PMID:19826837
- tshz3b (teashirt zinc finger homeobox 3b): (Pharyngula:Prim-25, RNA in situ) PMID:20108322
- pbx1a (pre-B-cell leukemia homeobox 1a): (Hatching:Long-pec, RNA in situ) PMID:20108353; (Pharyngula:Prim-5, RNA in situ) PMID:20108353; 3 more
- hoxb4a (homeobox B4a): (Hatching:Long-pec, RNA in situ) PMID:18627100
- hoxb5b (homeobox B5b): (Larval:Protruding-mouth, RNA in situ) PMID:21688347
- foxc1a (forkhead box C1a): (Hatching:Long-pec, RNA in situ) PMID:29777011
- sp7 (Sp7 transcription factor): (Larval:Day 4, RNA in situ) PMID:18927155

Further genes annotated to more specific terms (47):
- acp5a (acid phosphatase 5, tartrate resistant a)
- acvr1l (activin A receptor, type 1 like)
- adarb1a (adenosine deaminase RNA specific B1a)
- atp2b1a (ATPase plasma membrane Ca2+ transporting 1a)
- bglap (bone gamma-carboxyglutamate protein)
- bmp2a (bone morphogenetic protein 2a)
- bmp2b (bone morphogenetic protein 2b)
- bmp4 (bone morphogenetic protein 4)
- ca6 (carbonic anhydrase 6)
- col10a1a (collagen, type X, alpha 1a)
- col10a1b (collagen, type X, alpha 1b)
- col1a1a (collagen, type I, alpha 1a)
- col1a2 (collagen, type I, alpha 2)
- col27a1a (collagen, type XXVII, alpha 1a)
- dkk1b (dickkopf WNT signaling pathway inhibitor 1b)
- dlx2a (distal-less homeobox 2a)
- dlx2b (distal-less homeobox 2b)
- dlx3b (distal-less homeobox 3b)
- dlx4a (distal-less homeobox 4a)
- dlx4b (distal-less homeobox 4b)
- dlx5a (distal-less homeobox 5a)
- dpt (dermatopontin)
- eif3ea (eukaryotic translation initiation factor 3, subunit E, a)
- enam (enamelin)
- ercc2 (ERCC excision repair 2, TFIIH core complex helicase subunit)
- fgf3 (fibroblast growth factor 3)
- fgf4 (fibroblast growth factor 4)
- gcm2 (GCM transcription factor 2)
- gja1b (gap junction protein alpha 1b)
- hand2 (heart and neural crest derivatives expressed 2)
- itgav (integrin subunit alpha V)
- itgb3b (integrin subunit beta 3b)
- lhx6a (LIM homeobox 6a)
- lhx8a (LIM homeobox 8a)
- mgp (matrix Gla protein)
- prdm1a (PR domain containing 1a, with ZNF domain)
- rspo2 (R-spondin 2)
- rspo3 (R-spondin 3)
- runx2b (RUNX family transcription factor 2b)
- scpp1 (secretory calcium-binding phosphoprotein 1)
- scpp5 (secretory calcium-binding phosphoprotein 5)
- smoc2 (SPARC related modular calcium binding 2)
- sox9a (SRY-box transcription factor 9a)
- sparc (secreted protein, acidic, cysteine-rich (osteonectin))
- spp1 (secreted phosphoprotein 1)
- ssuh2rs1 (ssu-2 homolog, related sequence 1)
- vps4b (vacuolar protein sorting 4 homolog B)
